# Lactotrope, Pituitary

Organism: Homo sapiens
Source: CellMarker 2.0
Tissue: Pituitary
Condition: normal

Marker genes (1):
- PRL (prolactin): experiment (PMID 35263594)

Cell Ontology: CL:0002311
Papers: Single nucleus transcriptome and chromatin accessibility of postmortem human pituitaries reveal diverse stem cell regulatory mechanisms. Cell reports 2022 (PMID 35263594)
